Relations of Homo sapiens BRINP3 in MSigDB transcription factor motif sets, through Pathway Commons

BRINP3 has its expression controlled by CUX1; ELF1; FOXM1; GFI1; HMGA1; HSF1; LMO2; NR1H4; NR3C1; PAX4; PCBP1; PGR; PITX2; POU2F1; REPIN1; STAT1; STAT5B; STAT6; TEF; UBP1; ZEB1.